# MP:0003548 pulmonary hypertension

Organism: Mus musculus
Source: Enrichr library MGI Mammalian Phenotype 2017
Set type: genes associated with a phenotype

Genes (11):
Ada, Adora2a, Bmpr2, Cav1, Cavin1, Erg, Lmna, Nppa, S100a1, Vhl, Vip
